GO term: positive regulation of cytosolic calcium ion concentration
Species: Macaca mulatta
Database: Gene Ontology annotations
Description: Any process that increases the concentration of calcium ions in the cytosol.
Identifier: GO:0007204
Synonyms: cytosolic calcium ion concentration elevation; elevation of calcium ion concentration in cytosol; elevation of cytosolic calcium ion concentration
Parent terms: is a regulation of biological quality
Child terms with annotated genes: positive regulation of calcium ion transport into cytosol (3); calcium ion transport into cytosol (7); positive regulation of cytosolic calcium ion concentration involved in egg activation (1)
Aspect: biological process
Evidence codes: IBA biological aspect of ancestor; IEA electronic annotation; ISS sequence or structural similarity

Genes annotated directly (4):
- F2R (coagulation factor II thrombin receptor): involved in, IEA; ISS
- F2RL1 (F2R like trypsin receptor 1): involved in, IEA; ISS
- GPER1 (G protein-coupled estrogen receptor 1): involved in, IEA; ISS
- ESR1 (estrogen receptor 1): involved in, ISS

Genes annotated directly: involved in, IBA (46):
- A0A1D5RJZ6
- ACKR2 (atypical chemokine receptor 2)
- ACKR3 (atypical chemokine receptor 3)
- ACKR4 (atypical chemokine receptor 4)
- ADRA1A (adrenoceptor alpha 1A)
- ADRA1B (adrenoceptor alpha 1B)
- ADRA1D (adrenoceptor alpha 1D)
- AVPR1A (arginine vasopressin receptor 1A)
- AVPR1B (arginine vasopressin receptor 1B)
- AVPR2 (arginine vasopressin receptor 2)
- C3AR1 (complement C3a receptor 1)
- C5AR1 (complement C5a receptor 1)
- C5AR2 (complement C5a receptor 2)
- CALCR (calcitonin receptor)
- CCR10 (C-C motif chemokine receptor 10)
- CCR2 (C-C motif chemokine receptor 2)
- CCR3 (C-C motif chemokine receptor 3)
- CCR4 (C-C motif chemokine receptor 4)
- CCR5 (C-C motif chemokine receptor 5)
- CCR6 (C-C motif chemokine receptor 6)
- CCR7 (C-C motif chemokine receptor 7)
- CCR9 (C-C motif chemokine receptor 9)
- CCRL2 (C-C motif chemokine receptor like 2)
- CMKLR1 (chemerin chemokine-like receptor 1)
- CX3CR1 (C-X3-C motif chemokine receptor 1)
- CXCR1 (C-X-C motif chemokine receptor 1)
- CXCR2 (C-X-C motif chemokine receptor 2)
- CXCR3 (C-X-C motif chemokine receptor 3)
- CXCR4 (C-X-C motif chemokine receptor 4)
- CXCR5 (C-X-C motif chemokine receptor 5)
- CXCR6 (C-X-C motif chemokine receptor 6)
- FPR1 (formyl peptide receptor 1)
- FPR2 (formyl peptide receptor 2)
- FPR3 (formyl peptide receptor 3)
- GPR33 (G protein-coupled receptor 33)
- OXTR (oxytocin receptor)
- PTGDR (prostaglandin D2 receptor)
- PTGER1 (prostaglandin E receptor 1)
- PTGER2 (prostaglandin E receptor 2)
- PTGER3 (prostaglandin E receptor 3)
- PTGER4 (prostaglandin E receptor 4)
- PTGFR (prostaglandin F receptor)
- PTGIR (prostaglandin I2 receptor)
- TAC1 (tachykinin precursor 1)
- TBXA2R (thromboxane A2 receptor)
- XCR1 (X-C motif chemokine receptor 1)

Genes annotated directly: involved in, IEA (26):
ADCY5 C1QTNF1 CACNA1A CACNA1C CALCA CCKBR CCL1 CD36 CIB2 CXCL13 CXCL17 GALR1 GALR2 GLP1R GPR35 H9H2Q7 HRH4 KNG1 LPAR1 LPAR2 LPAR3 PLCZ1 SPPL3 SWAP70 TACR1
TRPV4

Genes annotated directly: involved in, IBA; IEA (6):
AGTR1 CCR1 CCR8 CD52 FFAR1 FFAR4

Further genes annotated to more specific terms (10):
JPH4, JPH3, JPH1, RYR2, P2RX4, CACNA1G, CACNA1I, P2RX7, TRPC3, JPH2
